MicroRNA MIR320 family (MIR320)
Homo sapiens, HGNC gene groups

In molecular biology mir-320 microRNA is a short RNA molecule. MicroRNAs function to regulate the expression levels of other genes by several mechanisms. The biogenesis of miR-320 is different from the canonical Microprocessor-dependent miRNAs. The pre-miR-320 is transcribed directly as a precursor microRNA hairpin and thus contains a 5' m7G-cap.    References: PMID:28656255, PMID:29531336.

Identifier: HGNC group 1804
Parent terms: subgroup of MicroRNAs (MIR)

Members (8):
MIR320C1 MIR320C2 MIR320D2 MIR320D1 MIR320E MIR320B1 MIR320A MIR320B2
